hsa-miR-361-3p
Homo sapiens, DIANA-TarBase v9

Targets supported by CLASH (1):
H3C15

Targets supported by CLASH, PAR-CLIP (1):
- ATN1 (atrophin 1)

Targets supported by HITS-CLIP (141):
ACACA, ADD3, ANKRD34C, ANXA6, APEX2, ARHGAP35, ARHGEF9, ATRNL1, BCL2, BPNT2, CACNB4, CALM3, CCN2, CD63, CDK5RAP3, CHD2, CHP1, COX14, DCAF5, DOCK5, DPYSL2, EDEM1, EFTUD2, EGR1, EMP1,
ENO2, ENSG00000267261, ENSG00000286001, ESRP1, ESRP2, FAM219A, FAR1, FAT3, FNBP1L, FOXG1, FOXM1, FOXN3, GATAD2A, GCH1, GGT5, GIGYF1, GIGYF2, GMEB1, GPR12, H2AZ2, HADHA, HERC2, HERC3, IL1RAP, INO80D,
JADE2, KDM5A, LDHA, LMF2, LRWD1, MAN2A2, MAP3K12, MCM5, MGAT1, MRTFB, MSH5, MSH5-SAPCD1, MTR, MYL12B, MYO5A, NANS, NFAT5, NFRKB, PEG3, PHF1, PHF21A, PPM1L, PPP2R1A, PRKAR1B, PRRC2B,
PSMD3, PTK2, PTPRR, RAB11FIP1, RAB21, RAP2B, RBFOX2, RBMX2, RGS12, RIMS2, RNASEL, RNH1, RPIA, RTN3, RTRAF, RUSF1, RXRB, SALL2, SAMTOR, SASH1, SDHA, SERTAD3, SH3GL3, SHC3, SLC22A17,
SLC2A1, SLC6A17, SLC6A6, SMAP2, SMC4, SMURF1, SNX2, SOCS1, SORT1, STX3, TANC2, TAOK2, TM9SF2, TMED10, TMEM50A, TMTC4, TNXB, TPI1, TRIB1, TRIM33, TRIO, TTC3, UBL5, UBOX5, UGT8,
USP19, USP47, USP54, VAMP4, VEGFB, VTI1B, WDR19, YWHAH, ZBTB16, ZFYVE1, ZKSCAN8, ZNF22, ZNF234, ZNF510, ZNF605, ZNF749

Targets supported by HITS-CLIP, PAR-CLIP (27):
ACADVL, ADNP2, ARF6, DPF2, EIF3I, EIF4G2, ELK4, FLNA, GATAD2B, HNRNPF, HSPA8, MCM7, NLN, PFDN5, PFDN6, PFN1, PLEKHF2, PRRC2A, RAB5C, RPL10A, S100PBP, SAFB, SORL1, SPPL3, UBAP2L,
UBN2, UQCRQ

Targets supported by HITS-CLIP, qCLASH (2):
- PICALM (phosphatidylinositol binding clathrin assembly protein)
- VPS13C (vacuolar protein sorting 13 homolog C)

Targets supported by PAR-CLIP (680):
AARS1, ABCB10, ABCF1, ABHD5, ABI1, ACLY, ACO1, ACO2, ACVR2B, ADAM10, ADAM15, ADAR, ADGRL1, ADM2, ADORA2B, AEBP2, AGO2, AKT1S1, ALAS1, ALKBH2, AMMECR1, ANKRD11, ANKRD17, ANKRD27, ANXA11,
ANXA5, AP3D1, AP3M1, AP3S1, AP5M1, APC, APH1A, APLP2, APP, ARF5, ARFGAP1, ARHGAP29, ARHGAP39, ARHGEF2, ARID1A, ARIH2, ARLN, ASB6, ASXL2, ATG13, ATL3, ATP11A, ATP2A2, ATP5F1B, ATP5PB,
ATP6V0D1, ATP6V0E1, ATXN1, ATXN1L, ATXN2L, ATXN7L3, AUNIP, B3GALNT1, B4GALNT1, B4GALT1, B4GALT2, BACH1, BAHD1, BAX, BCAR3, BCL9L, BLTP1, BPIFC, BRD2, BRD3, BRPF1, BRWD1, BTG1, BTG2, C2CD2L,
C6orf136, C9orf72, C9orf78, CA13, CALM2, CAP1, CASP8AP2, CAV1, CAV2, CBX5, CBX6, CCAR2, CCDC6, CCDC71L, CCNF, CCT2, CD81, CDC25B, CDC27, CDC42SE1, CDC73, CDCP1, CDK12, CDKL5, CDYL,
CELF1, CEP63, CEP85, CERS6, CGN, CHD3, CHD4, CHD8, CHKB, CHMP2A, CHMP4B, CHTOP, CIAPIN1, CITED2, CIZ1, CKAP5, CLN8, CLTB, CLTC, CNBP, CNNM3, CNPPD1, COA7, COG7, COMMD7,
COPA, COPE, COPG1, COX8A, CPD, CPEB3, CPSF2, CPSF6, CREBRF, CS, CSDE1, CSNK1A1, CSNK1E, CSNK1G2, CSPP1, CSTB, CTDSP1, CTNNB1, CTNND1, CWC25, CYB561A3, CYB561D1, CYB5R3, CYSTM1, DAG1,
DAZAP1, DCBLD1, DCPS, DCTN2, DDR1, DDX21, DDX39B, DDX42, DDX5, DDX51, DGKE, DIAPH1, DIDO1, DNAJB1, DNAJC14, DNAJC2, DNMT1, DPF1, DSEL, DSP, DST, DSTYK, DUSP16, DUSP6, DYM,
DYNC1H1, DYRK1A, E2F2, ECE1, EDF1, EEF2, EIF1B, EIF3A, EIF3D, EIF3E, EIF3J, EIF4E2, EIF4G1, ELK1, ELOVL1, EMG1, ENO1, ENSG00000260272, ENSG00000282988, ENSG00000283208, ENSG00000285304, EPHA2, EPN1, EPRS1, EZR,
FAM135A, FAM32A, FAM53C, FASN, FBRS, FBRSL1, FBXL19, FBXO45, FEM1B, FEN1, FGF18, FGFR1, FHOD3, FKBP4, FOSL2, FOXK1, FOXP2, FOXP4, FUBP1, GABRQ, GALNT11, GBF1, GCN1, GJC1, GNA13,
GNAI2, GNS, GOLGA7, GOT2, GPRIN3, GRN, GRWD1, GSK3B, GSTP1, GTF3C2, GTPBP3, GTPBP4, H3-3B, HARS1, HASPIN, HAUS2, HAX1, HCCS, HDAC1, HDDC2, HDLBP, HELLS, HEXIM1, HINT1, HIVEP2,
HMGA1, HMGB1, HNRNPAB, HNRNPC, HNRNPDL, HNRNPH1, HNRNPU, HOXC6, HPS3, HRH1, HSP90AA1, HSPA5, HSPD1, HUWE1, HYCC2, HYKK, HYOU1, IGF2, IKBIP, IKZF4, ILF3, IMPDH1, INO80B, INTS1, INTS15,
IPO7, IQGAP1, IQSEC2, IRF1, IRGQ, IRS1, ITGA3, ITGB1BP2, ITGB4, ITPRID2, ITPRIPL2, JARID2, JUNB, KARS1, KHSRP, KIF1C, KIF20A, KIFC1, KLHDC3, KLHL36, KMT2C, KMT2D, KMT5B, KMT5C, KPNB1,
KRT19, LAMTOR2, LARP4B, LATS2, LDHB, LGR4, LIF, LMAN2, LMNA, LMNB2, LPGAT1, LRIF1, LRRC59, LRRC8A, MACROH2A1, MAD2L1BP, MAFF, MAG, MANF, MAP3K10, MAP3K3, MAP4, MAP4K4, MAPK6, MAPRE1,
MAPT, MARCHF7, MAST1, MATCAP1, MAU2, MBNL1, MCM3, MEA1, MED1, MED13, MED13L, MED15, MED24, MED25, MED8, MEPCE, MGAT5B, MGLL, MIA3, MIDN, MLEC, MLLT10, MLLT6, MLXIP, MMS22L,
MND1, MPDU1, MRPL17, MRPL44, MT-ND6, MTDH, MTHFD2, MTLN, MTM1, MTMR12, MTMR3, MTSS2, MYH14, MYH9, MYO1C, MYPOP, NAA25, NAA60, NAIF1, NANOS1, NARS1, NAT10, NAXD, NBAS, NCLN,
NCOR2, NDUFA12, NDUFB9, NECAB3, NEDD4, NFE2L1, NFIC, NFYC, NHSL3, NIPBL, NISCH, NOLC1, NOP53, NOP56, NPEPPS, NR1D2, NR5A2, NRP1, NSD2, NSD3, NSMF, NTSR1, NUCLEOLIN, NUMB, NUP160,
NUP188, NXF1, OAZ1, OS9, OSBP, OSBPL8, OSGIN2, PABIR2, PACS1, PAF1, PAFAH1B2, PALM2, PAPSS2, PARD6B, PARK7, PARP1, PARP15, PATZ1, PCBP1, PCNA, PCNX1, PDRG1, PDS5A, PEBP1, PEDS1-UBE2V1,
PHAX, PHC2, PHF12, PHGDH, PIAS4, PLAU, PLCB3, PLEC, PLK3, PMPCB, POLDIP2, POLE, POLQ, POLR1F, POLR2B, POLR2E, PPP1R37, PPP2R5D, PPP2R5E, PPP4R2, PPP6R2, PRKAA1, PRKAR1A, PRMT5, PRMT7,
PRNP, PRPF8, PRR12, PSMA3, PSMB3, PSMB4, PSMB6, PSMC3, PSMD11, PSMD2, PSMG1, PTMS, PTPRJ, PTPRK, PTPRS, PURA, PURB, PXDN, PXN, RAB11FIP2, RAB11FIP3, RAB14, RAB18, RAB1B, RAB23,
RAB24, RAB28, RAC1, RAD23B, RANBP10, RBM22, RBM25, RBM39, RBM48, RC3H2, RCC1, REPIN1, RFX1, RGL2, RGP1, RHOB, RHOT1, RIOK1, RIPK4, RNF10, RNF11, RNF168, RNF216, RNF220, RNPEP,
RPA1, RPL23, RPL28, RPL37A, RPS19, RRM2, RRP1B, SAFB2, SAMD4B, SAP18, SAPCD2, SARS1, SBF1, SBNO2, SCAMP2, SCRIB, SCRN1, SCYL1, SEC13, SEC24C, SEMA6A, SENP1, SENP2, SEPTIN11, SESTD1,
SETD1A, SETD1B, SETD5, SETX, SF1, SF3B2, SF3B3, SF3B4, SFXN1, SGPL1, SH2B2, SH3PXD2A, SHANK3, SHC1, SIN3A, SIPA1L3, SLC12A8, SLC25A13, SLC35H1, SLC38A2, SLC39A6, SLC41A3, SLC43A3, SLC49A4, SLC4A2,
SLIT1, SMAD7, SMG1, SMG7, SMOX, SMYD5, SNHG32, SOCS7, SORBS3, SOS1, SP3, SPEN, SPPL2A, SPTBN1, SPTLC2, SRRM2, SRSF8, SSH2, STAU1, STK11, STRN4, SUN1, SUPT5H, SYMPK, TAF1,
TAF1C, TATDN2, TBL1XR1, TBX18, TCF20, TCF3, TENT5C, TET2, TEX2, TFAM, TFAP2A, TFIP11, TGFBRAP1, TIAM1, TIMP1, TKT, TMBIM6, TMEM209, TMEM245, TMEM41B, TMEM63A, TMSB10, TNFAIP1, TNRC6A, TNRC6B,
TNRC6C, TOMM40, TONSL, TOP1, TOP2B, TPM2, TRIP10, TRRAP, TSC1, TSLIG3A, TSPAN17, TSR3, TTLL12, TTYH3, TUBA1A, TUBA1B, TUBD1, TUBG1, TUBGCP4, TXNRD1, U2AF2, UBE2D3, UBE2Z, UBE3A, UBR3,
UCK2, UNC13B, UNC5B, UPF2, URB1, URB2, USF1, UTP20, UTP3, VAPB, VASP, VBP1, VGLL4, VPS28, VPS35L, VPS39, WBP1L, WBP2, WDFY3, WDR1, WDR26, WDR3, WDR45B, WDR53, WDR6,
WDR70, WIPF2, WTAP, WTIP, XPO1, YARS1, YTHDF3, YWHAB, YWHAQ, ZBTB7A, ZC3H12C, ZDHHC20, ZDHHC9, ZFHX3, ZFP36L2, ZFP91, ZFTA, ZMYM2, ZMYND8, ZNF24, ZNF281, ZNF428, ZNF507, ZNF609, ZNF618,
ZNF639, ZNF707, ZNF787, ZSWIM6, ZSWIM8

Targets supported by PAR-CLIP, qCLASH (1):
- NUFIP2 (nuclear FMR1 interacting protein 2)

Targets supported by qCLASH (10):
CA2 CMIP GINS2 KANK2 NUCKS1 SERBP1 TMEM256-PLSCR3 USP34 ZNF180 ZNF443
